Organism: Rattus norvegicus
Source: Rat Genome Database disease ontology annotations
Evidence codes: ISO sequence orthology

Genes annotated directly (1):
- Slc33a1 (solute carrier family 33 member 1): ISO from CTD; ISO from OMIM; ISO from ClinVar PMID:24583203

Disease: hereditary spastic paraplegia 42
A hereditary spastic paraplegia that has material basis in mutation in the SLC33A1 gene on chromosome 3q25.31.
Identifier: DOID:0110794
Synonyms: autosomal dominant spastic paraplegia 42; autosomal dominant spastic paraplegia type 42; SPG42
Parent terms: is a autosomal dominant disease; is a hereditary spastic paraplegia
